Capillary malformation
Homo sapiens, Human Phenotype Ontology gene annotations

A capillary malformation is a flat, sharply defined vascular stain of the skin. It may cover a large surface area or it may be scattered and appear as little islands of color. In a capillary maformation, the predominant vessels are small, slow-flow vessels (i.e., arterioles and postcapillary venules).

Identifier: HP:0025104
Parent terms: is a Localized skin lesion
Child terms with annotated genes: Nevus flammeus (54); Nevus anemicus (1); Cutis marmorata telangiectatica congenita (2)

Genes with this phenotype in their diseases (10):
- PIK3CA (phosphatidylinositol-4,5-bisphosphate 3-kinase catalytic subunit alpha): CLOVES syndrome (OMIM:612918, 4/4); Segmental progressive overgrowth syndrome with fibroadipose hyperplasia (ORPHA:314662, frequent); CLOVES syndrome (ORPHA:140944, very frequent)
- STAMBP (STAM binding protein): microcephaly-capillary malformation syndrome (OMIM:614261, 10/10)
- EPHB4 (EPH receptor B4): capillary malformation-arteriovenous malformation 2 (OMIM:618196, 1/1)
- RASA1 (RAS p21 protein activator 1): Parkes Weber syndrome (ORPHA:90307, frequent); capillary malformation-arteriovenous malformation 1 (OMIM:608354, 48/50)
- ASXL2 (ASXL transcriptional regulator 2): Shashi-Pena syndrome (OMIM:617190, 2/6)
- NAA10 (N-alpha-acetyltransferase 10, NatA catalytic subunit): Ogden syndrome (OMIM:300855, 1/8); Ogden syndrome (ORPHA:276432, occasional)
- SPINK5 (serine peptidase inhibitor Kazal type 5): Netherton syndrome (OMIM:256500, 1/1)
- AKT1 (AKT serine/threonine kinase 1): Proteus syndrome (ORPHA:744, frequent)
- EIF2AK4 (eukaryotic translation initiation factor 2 alpha kinase 4): Pulmonary capillary hemangiomatosis (ORPHA:199241, very frequent)
- MTOR (mechanistic target of rapamycin kinase): Macrocephaly-intellectual disability-neurodevelopmental disorder-small thorax syndrome (ORPHA:457485, occasional)

Further genes annotated to more specific terms (54):
CDK10, NXN, METTL27, FGFR1, SMC3, KCNQ1OT1, FKBP6, SETBP1, EDEM3, CLIP2, SPTSSA, ELN, BAZ1B, TGFB3, RFC2, KRAS, GeneID:105259599, H19, IGF2, DVL3, VPS37D, MED25, KCNQ1, GNAQ, GTF2IRD2,
TRIM37, NF1, IFT140, TMEM270, LIMK1, DIS3L2, GTF2IRD1, PUF60, FRA10AC1, CDK13, GTF2I, DNAJC30, LBR, SLC26A2, STX1A, DVL1, ASXL1, CDKN1C, BUD23, EIF4H, WNT5A, NOTCH1, NEK9, RBM8A, PLP1,
ROR2, FZD2, NCF1, TBL2
